Organism: Rattus norvegicus
Source: Gene Ontology annotations
Aspect: molecular function
Evidence codes: IEA electronic annotation; ISO sequence orthology

Genes annotated directly (2):
- Chia (chitinase, acidic): enables, IEA
- Chit1 (chitinase 1): enables, IEA; ISO

GO term: endochitinase activity
Catalysis of the hydrolysis of nonterminal (1->4)-beta linkages of N-acetyl-D-glucosamine (GlcNAc) polymers of chitin and chitodextrins. Typically, endochitinases cleave randomly within the chitin chain.
Identifier: GO:0008843
Synonyms: 1,4-beta-poly-N-acetylglucosaminidase; chitinase; chitodextrinase; poly-beta-glucosaminidase
Parent terms: is a chitinase activity
